# sinapoylglucose-malate O-sinapoyltransferase activity

Organism: Arabidopsis thaliana
Source: Gene Ontology annotations
Aspect: molecular function
Evidence codes: EXP inferred from experiment; IDA direct assay; IEA electronic annotation

Catalysis of the reaction: (S)-malate + 1-O-sinapoyl-beta-D-glucose = D-glucose + sinapoyl (S)-malate.

Genes annotated directly (1):
- SNG1 (sinapoylglucose 1): enables, IDA PMID:10948250; EXP PMID:17600138; EXP PMID:19969522; IEA

Identifier: GO:0016754
Synonyms: sinapoylglucose:malate sinapoyltransferase activity
Parent terms: is a O-sinapoyltransferase activity
